membrane organization
Homo sapiens, miEAA, miRPathDB GO Biological process mature

microRNAs (48):
- hsa-miR-1-3p
- hsa-miR-103a-3p
- hsa-miR-106b-5p
- hsa-miR-124-3p
- hsa-miR-125a-5p
- hsa-miR-130a-3p
- hsa-miR-148a-3p
- hsa-miR-152-3p
- hsa-miR-153-3p
- hsa-miR-15a-5p
- hsa-miR-15b-5p
- hsa-miR-16-5p
- hsa-miR-17-5p
- hsa-miR-193b-3p
- hsa-miR-195-5p
- hsa-miR-199a-5p
- hsa-miR-19a-3p
- hsa-miR-200b-3p
- hsa-miR-200c-3p
- hsa-miR-205-5p
- hsa-miR-20a-5p
- hsa-miR-20b-5p
- hsa-miR-214-3p
- hsa-miR-218-5p
- hsa-miR-221-3p
- hsa-miR-223-3p
- hsa-miR-26a-1-3p
- hsa-miR-27a-3p
- hsa-miR-2861
- hsa-miR-296-5p
- hsa-miR-29b-3p
- hsa-miR-301b-3p
- hsa-miR-30a-5p
- hsa-miR-31-5p
- hsa-miR-34a-5p
- hsa-miR-378a-3p
- hsa-miR-423-5p
- hsa-miR-429
- hsa-miR-495-3p
- hsa-miR-5587-3p
- hsa-miR-663a
- hsa-miR-6875-5p
- hsa-miR-744-5p
- hsa-miR-9-5p
- hsa-miR-92a-1-5p
- hsa-miR-92a-2-5p
- hsa-miR-92a-3p
- hsa-miR-93-5p
